# abnormally localised cement gland

Organism: Xenopus laevis
Source: Xenbase phenotype annotations

An abnormally localised cement gland.

Genes whose perturbation gives this phenotype (4):
- smurf1.L (SMAD specific E3 ubiquitin protein ligase 1 L homeolog): mRNA injection PMID:22674516
- smurf1.S (SMAD specific E3 ubiquitin protein ligase 1 S homeolog): mRNA injection PMID:22674516
- smurf2.S (SMAD specific E3 ubiquitin protein ligase 2 S homeolog): mRNA injection PMID:22674516
- smurf2.L (SMAD specific E3 ubiquitin protein ligase 2 L homeolog): mRNA injection PMID:22674516

Identifier: XPO:0103842
Synonyms: abnormal position of cement gland
